# heparan sulfate 2-sulfotransferase activity

Organism: Rattus norvegicus
Source: Gene Ontology annotations
Aspect: molecular function
Evidence codes: IBA biological aspect of ancestor; IEA electronic annotation; ISO sequence orthology

Catalysis of the reaction: 3'-phosphoadenosine 5'-phosphosulfate + heparan sulfate = adenosine 3',5'-bisphosphate + heparan sulfate 2-O-sulfate; results in 2-O-sulfation of iduronic acid residues in heparan sulfate.

Genes annotated directly (1):
- Hs2st1 (heparan sulfate 2-O-sulfotransferase 1): enables, IBA; IEA; ISO

Identifier: GO:0004394
Synonyms: heparan sulfate 2-O-sulfotransferase activity; heparan-sulfate 2-O-sulphotransferase activity
Parent terms: is a heparan sulfate sulfotransferase activity
